Organism: Homo sapiens
Source: Alliance of Genome Resources disease annotations
Evidence codes: IEA electronic annotation

Associated genes (1):
- PLOD2 (procollagen-lysine,2-oxoglutarate 5-dioxygenase 2): implicated via orthology, IEA based on Plod2 (Mmu), plod2 (Dre)

Disease: Bruck syndrome
A syndrome characterized by a combination of multiple joint contractures and osteogenesis imperfecta.
Identifier: DOID:0060231
Synonyms: osteogenesis imperfecta with congenital joint contractures
Parent terms: is a arthrogryposis multiplex congenita; is a osteogenesis imperfecta; is a syndrome
